SP4 (Sp4 transcription factor)
Homo sapiens, ChEA3 tissue library, brain

Content: genes co-expressed with the factor in samples of this tissue

Co-expressed genes (300):
SOX4, SLC35F1, SRGAP2C, FAM171B, TLK1, ABCA1, EIF4E, ITGB8, RFTN2, ANGPTL1, C6orf62, SRGAP2B, SNRPGP10, BEST3, PPP1CB, MARCKS, IGDCC4, TCF12, EYA4, SRSF6, CSNK1A1, SOX6, ANKRD10, GPBP1, NHSL1,
BROX, SDCBP, SALL3, TCF4, THUMPD1, RO60, MMS22L, PTEN, KLHL28, CRB1, ANP32E, UBE2W, UBA6, AASS, AP002962.1, C9orf72, NUSAP1, PFN2, TECRL, BARD1, TMEM33, ZNF292, CHD9, MAP3K1, ASPM,
CREB1, ACSM2A, LDHAL6CP, NFIA, AEBP2, GLCCI1, TMEM41B, CDK1, NXNL2, CBX5, POGZ, MRPL42, SFR1P2, PDCD4, ARID2, PCMTD1, DCP2, RFX3, SRSF3, HTN1, DCLRE1C, CNOT2, BUB1, ETV1, PAPOLA,
WNK3, SOX9, CTD-2554C21.2, C3orf70, BAG4, FNIP1, ETNK1, SUGT1, C18orf54, PHIP, ASB3, ZNF117, DCUN1D4, CREB5, TIGD1, HAT1, DCUN1D1, SUB1, TBL1XR1, RIMKLB, RDH16, TMPO, HBP1, CDK6, PPP6R3,
OCLN, ZNF225, STRN3, BZW1, NUP107, NBPF14, SRP9, ZNF286A, RSPRY1, TSC22D2, TRIM59, DPYSL2, MTSS1, LNPK, SSBP2, ZNF518B, KIF20B, ORC3, REV3L, DELEC1, KANSL1L, SYNE2, RP11-153M7.3, ATOSA, PTBP2,
PIAS1, ALG10B, PCMTD2, CBR4, SLC15A2, RP11-749H20.3, ZNF660, THOC2, CCNC, NUDT16L2P, TOB1, ORC4, CACNB2, RAB18, BNIP3L, SMC4, CAPZA2, FAM111A, UGGT2, KIF23, CDCA7, RP11-611O2.3, RP11-386I14.2, RNF180, G2E3,
PDS5B, SLX4IP, RANBP17, LRRC40, PLEKHH2, ZNF451, LINC02898, SP8, MCOLN3, NBPF10, PUM2, TEX35, STAG2, SOS2, ZNF677, MARCHF6, PAN3, ZNF644, PPIP5K2, MPHOSPH9, TASOR, RP4-635E18.9, CENPK, ZFX, TMEM182,
SOX11, EPPIN, PTPRZ1, CFAP69, N4BP2L2, ZBTB10, TFPI, MAPK1IP1L, MSH2, BAZ2B, MIB1, ZNF43, ROBO2, TIA1, ZNF254, SEC22B, SCGN, TPH2, TOR1AIP2, ALPK1, NFIB, CASP2, HTN3, STMN1, RP11-484L7.2,
SNTG1, TAS2R12P, PRKD3, XRRA1, ZNF93, WTAP, HIBCH, BCHE, AGO4, ZNF638, ZNF480, FOXG1, DENND4C, ZPBP2, LCLAT1, LBR, HNRNPH1, SLC22A25, PROX1, RP11-572P18.1, NUP43, RND3, SEPTIN7, MTPAP, ITGB3BP,
MIER1, ASCC1, KIF14, MPPED2, HTRA4, CHD1, RAD21, ZNF518A, DDX3X, ARHGAP12, PGAP1, MORF4L1, RDX, PCDHA4, ZFHX4, PSMA4, GPATCH2, SPATA6L, GNAI3, OR7E110P, CENPE, RRM1, FGD4, VNN3P, ARF6,
PRPF40A, RP3-363L9.1, PAPOLG, SBNO1, LCORL, SKIL, COPB1, CHP1, BCLAF1, FZD3, DCX, ZNF626, SAR1B, NDC80, ASB4, MMADHC, MCTP2, ADAM10, BMPR1B, ESCO2, GCSAML, USP3, TGFBR1, KCNE4, TSPAN6,
PAFAH1B2, TCF23, PON2, BNIP2, EIF1AY, OR7E89P, PHC3, DPH6, POTEC, RP11-453N18.1, AC008072.1, SLFN12L, SEMA5A, PTPRG, ATP10B, PDIK1L, FANCM, OPN1SW, INO80D, DMTF1, NAIP, SESN3, RAP2B, GABPB2, SH3BGRL
